Hematologic neoplasms
Homo sapiens, miEAA, MNDR precursor

microRNAs (22):
hsa-mir-1180, hsa-mir-1236, hsa-mir-1247, hsa-mir-125b-1, hsa-mir-125b-2, hsa-mir-1287, hsa-mir-155, hsa-mir-193b, hsa-mir-511, hsa-mir-545, hsa-mir-582, hsa-mir-589, hsa-mir-600, hsa-mir-611, hsa-mir-619, hsa-mir-627, hsa-mir-635, hsa-mir-641, hsa-mir-654, hsa-mir-662, hsa-mir-769, hsa-mir-935
